GIGYF1 (Homo sapiens): relations recorded in MSigDB transcription factor motif sets

GIGYF1 has its expression controlled by HSF1; HSF2; PAX4; PPARA.